GO term: positive regulation of epithelial cell differentiation
Species: Gallus gallus
Database: Gene Ontology annotations
Description: Any process that activates or increases the frequency, rate or extent of epithelial cell differentiation.
Identifier: GO:0030858
Synonyms: up regulation of epithelial cell differentiation; up-regulation of epithelial cell differentiation; upregulation of epithelial cell differentiation
Parent terms: is a regulation of epithelial cell differentiation; is a positive regulation of cell differentiation
Regulates: positively regulates epithelial cell differentiation
Child terms with annotated genes: positive regulation of endothelial cell differentiation (5); positive regulation of epidermal cell differentiation (15); positive regulation of mesenchymal to epithelial transition involved in metanephros morphogenesis (2); positive regulation of lung ciliated cell differentiation (3); positive regulation of neuroepithelial cell differentiation (4); positive regulation of nephron tubule epithelial cell differentiation (2)
Aspect: biological process
Evidence codes: IEA electronic annotation

Genes annotated directly (2):
- FOXN1 (forkhead box N1): involved in, IEA
- GDF2 (growth differentiation factor 2): involved in, IEA

Further genes annotated to more specific terms (29):
- ATOH8 (atonal bHLH transcription factor 8)
- KDF1 (keratinocyte differentiation factor 1)
- VDR (vitamin D (1,25- dihydroxyvitamin D3) receptor)
- MACROH2A2 (macroH2A.2 histone)
- PRKCH (protein kinase C eta)
- NME2 (NME/NM23 nucleoside diphosphate kinase 2)
- CTNNB1 (catenin beta 1)
- PROM1 (prominin 1)
- MED1 (mediator complex subunit 1)
- ETV4 (ETS variant 4)
- BMP6 (bone morphogenetic protein 6)
- PKP1 (plakophilin 1)
- IPO7 (importin 7)
- DSP (desmoplakin)
- BMP2 (bone morphogenetic protein 2)
- COPS3 (COP9 signalosome subunit 3)
- LOC100859272 (WAP four-disulfide core domain protein 2-like)
- FOXJ1 (forkhead box J1)
- LIF (leukemia inhibitory factor)
- GDNF (glial cell derived neurotrophic factor)
- TP73 (tumor protein p73)
- SFRP4 (secreted frizzled related protein 4)
- NUMA1 (nuclear mitotic apparatus protein 1)
- BTG1 (BTG anti-proliferation factor 1)
- BMP4 (bone morphogenetic protein 4)
- SFN (stratifin)
- VEZF1 (vascular endothelial zinc finger 1)
- NCOA3 (nuclear receptor coactivator 3)
- LHX1 (LIM homeobox 1)
